# primary miRNA binding

Organism: Gallus gallus
Source: Gene Ontology annotations
Aspect: molecular function
Evidence codes: IBA biological aspect of ancestor; IEA electronic annotation

Binding to a primary microRNA (pri-miRNA) transcript, an RNA molecule that is processed into a short hairpin-shaped structure called a pre-miRNA and finally into a functional miRNA. Both double-stranded and single-stranded regions of a pri-miRNA are required for binding.

Genes annotated directly (1):
- DGCR8 (DGCR8, microprocessor complex subunit): enables, IBA; IEA

Genes annotated directly: enables, IEA (6):
DDX5, SRF, SRSF3, DROSHA, STAT3, PUS10

Identifier: GO:0070878
Synonyms: pri-miRNA binding; primary microRNA binding
Parent terms: is a RNA binding
